Factor: TP53BP1 (tumor protein p53 binding protein 1) (part 3 of 6)
Species: Homo sapiens
Database: GTRD 20.06
Method: at least one ChIP-seq meta-cluster of the factor in the promoter, -1000 to +100 bp from the transcription start site

Bound genes, continued:
ENSG00000259316, ENSG00000259319, ENSG00000259346, ENSG00000259347, ENSG00000259349, ENSG00000259353, ENSG00000259358, ENSG00000259363, ENSG00000259404, ENSG00000259424, ENSG00000259467, ENSG00000259498, ENSG00000259522, ENSG00000259577, ENSG00000259595, ENSG00000259609, ENSG00000259635, ENSG00000259685, ENSG00000259687, ENSG00000259692, ENSG00000259717, ENSG00000259723, ENSG00000259784, ENSG00000259788, ENSG00000259826,
ENSG00000259827, ENSG00000259843, ENSG00000259867, ENSG00000259917, ENSG00000259943, ENSG00000259984, ENSG00000260000, ENSG00000260007, ENSG00000260018, ENSG00000260031, ENSG00000260081, ENSG00000260093, ENSG00000260101, ENSG00000260103, ENSG00000260148, ENSG00000260170, ENSG00000260213, ENSG00000260219, ENSG00000260233, ENSG00000260249, ENSG00000260274, ENSG00000260281, ENSG00000260282, ENSG00000260285, ENSG00000260342,
ENSG00000260345, ENSG00000260352, ENSG00000260404, ENSG00000260475, ENSG00000260493, ENSG00000260498, ENSG00000260519, ENSG00000260526, ENSG00000260537, ENSG00000260565, ENSG00000260572, ENSG00000260608, ENSG00000260641, ENSG00000260657, ENSG00000260669, ENSG00000260714, ENSG00000260729, ENSG00000260735, ENSG00000260742, ENSG00000260774, ENSG00000260778, ENSG00000260806, ENSG00000260861, ENSG00000260874, ENSG00000260899,
ENSG00000260927, ENSG00000260976, ENSG00000260992, ENSG00000261002, ENSG00000261029, ENSG00000261067, ENSG00000261071, ENSG00000261130, ENSG00000261147, ENSG00000261202, ENSG00000261220, ENSG00000261242, ENSG00000261303, ENSG00000261420, ENSG00000261423, ENSG00000261427, ENSG00000261431, ENSG00000261437, ENSG00000261439, ENSG00000261459, ENSG00000261485, ENSG00000261487, ENSG00000261514, ENSG00000261553, ENSG00000261575,
ENSG00000261595, ENSG00000261717, ENSG00000261832, ENSG00000261884, ENSG00000261886, ENSG00000262001, ENSG00000262099, ENSG00000262302, ENSG00000262304, ENSG00000262352, ENSG00000262481, ENSG00000262583, ENSG00000262587, ENSG00000262633, ENSG00000262660, ENSG00000262728, ENSG00000262879, ENSG00000263020, ENSG00000263063, ENSG00000263082, ENSG00000263146, ENSG00000263212, ENSG00000263293, ENSG00000263307, ENSG00000263585,
ENSG00000263620, ENSG00000263627, ENSG00000263809, ENSG00000263873, ENSG00000263884, ENSG00000263917, ENSG00000263934, ENSG00000263958, ENSG00000263963, ENSG00000264070, ENSG00000264148, ENSG00000264187, ENSG00000264300, ENSG00000264350, ENSG00000264538, ENSG00000264545, ENSG00000264668, ENSG00000264772, ENSG00000264860, ENSG00000264920, ENSG00000265008, ENSG00000265257, ENSG00000265342, ENSG00000265401, ENSG00000265451,
ENSG00000265818, ENSG00000265888, ENSG00000265916, ENSG00000266149, ENSG00000266202, ENSG00000266441, ENSG00000266575, ENSG00000266673, ENSG00000266824, ENSG00000266865, ENSG00000266904, ENSG00000266929, ENSG00000266950, ENSG00000266969, ENSG00000267001, ENSG00000267002, ENSG00000267022, ENSG00000267059, ENSG00000267120, ENSG00000267144, ENSG00000267147, ENSG00000267168, ENSG00000267179, ENSG00000267188, ENSG00000267191,
ENSG00000267228, ENSG00000267261, ENSG00000267265, ENSG00000267268, ENSG00000267278, ENSG00000267280, ENSG00000267282, ENSG00000267312, ENSG00000267314, ENSG00000267321, ENSG00000267322, ENSG00000267334, ENSG00000267340, ENSG00000267360, ENSG00000267383, ENSG00000267395, ENSG00000267416, ENSG00000267422, ENSG00000267432, ENSG00000267446, ENSG00000267475, ENSG00000267477, ENSG00000267530, ENSG00000267552, ENSG00000267581,
ENSG00000267598, ENSG00000267640, ENSG00000267642, ENSG00000267653, ENSG00000267676, ENSG00000267699, ENSG00000267740, ENSG00000267742, ENSG00000267750, ENSG00000267751, ENSG00000267778, ENSG00000267799, ENSG00000267827, ENSG00000267852, ENSG00000267858, ENSG00000267905, ENSG00000268061, ENSG00000268107, ENSG00000268133, ENSG00000268163, ENSG00000268173, ENSG00000268186, ENSG00000268230, ENSG00000268266, ENSG00000268364,
ENSG00000268400, ENSG00000268643, ENSG00000268723, ENSG00000268744, ENSG00000268750, ENSG00000268784, ENSG00000268790, ENSG00000268858, ENSG00000268870, ENSG00000268889, ENSG00000269019, ENSG00000269026, ENSG00000269038, ENSG00000269054, ENSG00000269107, ENSG00000269110, ENSG00000269145, ENSG00000269303, ENSG00000269307, ENSG00000269388, ENSG00000269403, ENSG00000269473, ENSG00000269476, ENSG00000269514, ENSG00000269533,
ENSG00000269590, ENSG00000269646, ENSG00000269749, ENSG00000269755, ENSG00000269859, ENSG00000269921, ENSG00000269961, ENSG00000269968, ENSG00000270024, ENSG00000270069, ENSG00000270084, ENSG00000270136, ENSG00000270149, ENSG00000270177, ENSG00000270299, ENSG00000270316, ENSG00000270330, ENSG00000270332, ENSG00000270344, ENSG00000270412, ENSG00000270419, ENSG00000270503, ENSG00000270504, ENSG00000270562, ENSG00000270604,
ENSG00000270607, ENSG00000270673, ENSG00000270705, ENSG00000270761, ENSG00000270775, ENSG00000270876, ENSG00000270980, ENSG00000270982, ENSG00000271002, ENSG00000271022, ENSG00000271040, ENSG00000271099, ENSG00000271109, ENSG00000271119, ENSG00000271200, ENSG00000271335, ENSG00000271380, ENSG00000271443, ENSG00000271538, ENSG00000271576, ENSG00000271707, ENSG00000271741, ENSG00000271784, ENSG00000271853, ENSG00000271855,
ENSG00000271857, ENSG00000271888, ENSG00000271918, ENSG00000271938, ENSG00000271949, ENSG00000271991, ENSG00000272081, ENSG00000272086, ENSG00000272104, ENSG00000272139, ENSG00000272145, ENSG00000272146, ENSG00000272162, ENSG00000272172, ENSG00000272192, ENSG00000272195, ENSG00000272205, ENSG00000272269, ENSG00000272273, ENSG00000272277, ENSG00000272410, ENSG00000272438, ENSG00000272459, ENSG00000272502, ENSG00000272523,
ENSG00000272524, ENSG00000272525, ENSG00000272556, ENSG00000272562, ENSG00000272645, ENSG00000272647, ENSG00000272657, ENSG00000272662, ENSG00000272663, ENSG00000272677, ENSG00000272679, ENSG00000272693, ENSG00000272710, ENSG00000272721, ENSG00000272741, ENSG00000272752, ENSG00000272762, ENSG00000272772, ENSG00000272822, ENSG00000272853, ENSG00000272869, ENSG00000272888, ENSG00000272894, ENSG00000272896, ENSG00000272916,
ENSG00000272921, ENSG00000272931, ENSG00000272933, ENSG00000272967, ENSG00000272969, ENSG00000272980, ENSG00000272994, ENSG00000273004, ENSG00000273015, ENSG00000273025, ENSG00000273062, ENSG00000273084, ENSG00000273106, ENSG00000273137, ENSG00000273154, ENSG00000273155, ENSG00000273179, ENSG00000273184, ENSG00000273217, ENSG00000273249, ENSG00000273269, ENSG00000273270, ENSG00000273297, ENSG00000273299, ENSG00000273345,
ENSG00000273432, ENSG00000273537, ENSG00000273571, ENSG00000273596, ENSG00000273623, ENSG00000273628, ENSG00000273654, ENSG00000273658, ENSG00000273674, ENSG00000273734, ENSG00000273784, ENSG00000273796, ENSG00000273998, ENSG00000274086, ENSG00000274259, ENSG00000274322, ENSG00000274430, ENSG00000274605, ENSG00000274760, ENSG00000274798, ENSG00000274874, ENSG00000274922, ENSG00000275069, ENSG00000275198, ENSG00000275294,
ENSG00000275387, ENSG00000275468, ENSG00000275559, ENSG00000275585, ENSG00000275613, ENSG00000275630, ENSG00000275646, ENSG00000275674, ENSG00000275871, ENSG00000275945, ENSG00000276087, ENSG00000276089, ENSG00000276116, ENSG00000276185, ENSG00000276302, ENSG00000276386, ENSG00000276538, ENSG00000276784, ENSG00000276805, ENSG00000276958, ENSG00000276991, ENSG00000277072, ENSG00000277108, ENSG00000277142, ENSG00000277324,
ENSG00000277427, ENSG00000277444, ENSG00000277460, ENSG00000277502, ENSG00000277511, ENSG00000277524, ENSG00000277599, ENSG00000277602, ENSG00000277782, ENSG00000277830, ENSG00000277867, ENSG00000277922, ENSG00000277986, ENSG00000278013, ENSG00000278050, ENSG00000278077, ENSG00000278130, ENSG00000278144, ENSG00000278200, ENSG00000278404, ENSG00000278773, ENSG00000278922, ENSG00000278952, ENSG00000278966, ENSG00000278969,
ENSG00000278982, ENSG00000279048, ENSG00000279068, ENSG00000279069, ENSG00000279114, ENSG00000279140, ENSG00000279212, ENSG00000279227, ENSG00000279243, ENSG00000279257, ENSG00000279259, ENSG00000279283, ENSG00000279296, ENSG00000279306, ENSG00000279329, ENSG00000279362, ENSG00000279369, ENSG00000279393, ENSG00000279407, ENSG00000279491, ENSG00000279528, ENSG00000279539, ENSG00000279584, ENSG00000279601, ENSG00000279602,
ENSG00000279605, ENSG00000279609, ENSG00000279613, ENSG00000279628, ENSG00000279631, ENSG00000279641, ENSG00000279673, ENSG00000279689, ENSG00000279691, ENSG00000279692, ENSG00000279711, ENSG00000279742, ENSG00000279753, ENSG00000279781, ENSG00000279791, ENSG00000279799, ENSG00000279809, ENSG00000279827, ENSG00000279840, ENSG00000279865, ENSG00000279879, ENSG00000279900, ENSG00000279901, ENSG00000279925, ENSG00000279956,
ENSG00000279976, ENSG00000280040, ENSG00000280046, ENSG00000280129, ENSG00000280132, ENSG00000280161, ENSG00000280177, ENSG00000280186, ENSG00000280187, ENSG00000280211, ENSG00000280233, ENSG00000280277, ENSG00000280302, ENSG00000280303, ENSG00000280331, ENSG00000280367, ENSG00000280406, ENSG00000280417, ENSG00000280426, ENSG00000280440, ENSG00000280530, ENSG00000280571, ENSG00000280607, ENSG00000280671, ENSG00000280717,
ENSG00000280734, ENSG00000280778, ENSG00000280893, ENSG00000280987, ENSG00000281010, ENSG00000281311, ENSG00000281348, ENSG00000281501, ENSG00000281566, ENSG00000281941, ENSG00000282206, ENSG00000282278, ENSG00000282381, ENSG00000282413, ENSG00000282501, ENSG00000282527, ENSG00000282682, ENSG00000282827, ENSG00000282836, ENSG00000282840, ENSG00000282870, ENSG00000282975, ENSG00000282988, ENSG00000282996, ENSG00000283151,
ENSG00000283189, ENSG00000283196, ENSG00000283201, ENSG00000283208, ENSG00000283321, ENSG00000283352, ENSG00000283411, ENSG00000283430, ENSG00000283485, ENSG00000283515, ENSG00000283549, ENSG00000283563, ENSG00000283580, ENSG00000283590, ENSG00000283635, ENSG00000283663, ENTPD1-AS1, ENTPD3, ENTPD3-AS1, ENTPD4, ENTPD5, ENTPD6, ENTPD7, ENTR1, ENTREP2,
ENTREP3, ENY2, EOGT, EOLA1, EOLA1-DT, EOLA2-DT, EP300, EP300-AS1, EP400, EP400P1, EPAS1, EPB41, EPB41L1, EPB41L2, EPB41L3, EPB41L4A, EPB41L4B, EPB41L5, EPC1, EPC1-AS1, EPC2, EPCAM, EPCIP-AS1, EPDR1, EPG5,
EPHA2, EPHA3, EPHA4, EPHA5, EPHA5-AS1, EPHA6, EPHA7, EPHB1, EPHB2, EPHB3, EPHB4, EPHB6, EPHX1, EPHX2, EPHX3, EPHX4, EPM2A, EPM2A-DT, EPM2AIP1, EPN1, EPN2, EPOR, EPPK1, EPRS1, EPS15,
EPS15L1, EPS8, EPS8L1, EPS8L2, ERAL1, ERAP1, ERBB2, ERBB3, ERBIN, ERC1, ERC2, ERCC1, ERCC2, ERCC3, ERCC4, ERCC5, ERCC6, ERCC6L, ERCC6L2, ERCC6L2-AS1, ERCC8, ERF, ERFE, ERG28, ERGIC1,
ERGIC2, ERGIC3, ERH, ERI1, ERI2, ERI3, ERICH1, ERICH3, ERICH5, ERICH6, ERICH6-AS1, ERICH6B, ERLEC1, ERLIN1, ERLIN2, ERMAP, ERMARD, ERMP1, ERN1, ERN2, ERO1A, ERO1B, ERP29, ERP44, ERRFI1,
ERV3-1, ERVK3-1, ESCO1, ESCO2, ESD, ESF1, ESPL1, ESR2, ESRG, ESRP1, ESRP2, ESRRA, ESRRG, ESS2, ESYT1, ESYT2, ESYT3, ETAA1, ETF1, ETFA, ETFB, ETFBKMT, ETFDH, ETFRF1, ETHE1,
ETNK1, ETNK1-DT, ETNK2, ETNPPL, ETS1, ETS2, ETV1, ETV2, ETV3, ETV4, ETV5, ETV6, EVA1A, EVC, EVC2, EVI5, EVI5L, EWSAT1, EWSR1, EXD1, EXD2, EXD3, EXO1, EXO5, EXOC1,
EXOC1L, EXOC2, EXOC3, EXOC4, EXOC5, EXOC6, EXOC6B, EXOC7, EXOC8, EXOG, EXOSC1, EXOSC10, EXOSC2, EXOSC3, EXOSC4, EXOSC5, EXOSC6, EXOSC7, EXOSC8, EXOSC9, EXT1, EXT2, EXTL1, EXTL2, EXTL3,
EXTL3-AS1, EYA1, EYA2, EYA3, EZH1, EZH2, EZR, F11R, F2R, F2RL1, F3, F5, F8, FAABTP, FAAH, FAAP100, FAAP20, FAAP24, FABP3, FABP5, FABP5P3, FABP7, FADD, FADS1, FADS2,
FADS3, FADS6, FAF1, FAF2, FAH, FAHD1, FAHD2A, FAHD2B, FAIM, FALEC, FAM107B, FAM110A, FAM110B, FAM111A, FAM111A-DT, FAM111B, FAM114A1, FAM114A2, FAM117A, FAM117B, FAM120A, FAM120AOS, FAM120B, FAM120C, FAM124A,
FAM131A, FAM131B, FAM131B-AS2, FAM133A, FAM133B, FAM135A, FAM13A, FAM13B, FAM13C, FAM149A, FAM149B1, FAM151B, FAM151B-DT, FAM161A, FAM161B, FAM162A, FAM167A, FAM168A, FAM168B, FAM169A, FAM171A2, FAM171B, FAM174A, FAM174A-DT, FAM174B,
FAM174C, FAM181B, FAM184A, FAM185A, FAM187A, FAM193A, FAM193B, FAM199X, FAM204A, FAM20B, FAM20C, FAM216A, FAM217B, FAM218A, FAM219A, FAM219B, FAM21EP, FAM220A, FAM221A, FAM221B, FAM222A, FAM222B, FAM227A, FAM227B, FAM228B,
FAM229A, FAM229B, FAM234A, FAM234B, FAM241A, FAM241B, FAM32A, FAM3A, FAM3C, FAM43A, FAM43B, FAM47E, FAM47E-STBD1, FAM50A, FAM50B, FAM53A, FAM53B, FAM66B, FAM66C, FAM76A, FAM76B, FAM81A, FAM86B1, FAM86C1P, FAM86C2P,
FAM86DP, FAM86EP, FAM86FP, FAM86GP, FAM86HP, FAM86JP, FAM86KP, FAM88B, FAM89A, FAM89B, FAM8A1, FAM91A1, FAN1, FANCA, FANCB, FANCD2, FANCE, FANCG, FANCI, FANCL, FANCM, FANK1, FAR1, FAR2, FAR2P3,
FARP1, FARP2, FARS2, FARSA, FARSB, FAS, FASN, FASTK, FASTKD1, FASTKD2, FASTKD3, FASTKD4, FASTKD5, FAT1, FAU, FAUP4, FAXC, FAXDC2, FBF1, FBH1, FBL, FBLIM1, FBLL1, FBLN1, FBLN2,
FBLN5, FBN1, FBN1-DT, FBN2, FBN3, FBRS, FBRSL1, FBXL12, FBXL13, FBXL14, FBXL15, FBXL17, FBXL18, FBXL19, FBXL19-AS1, FBXL2, FBXL20, FBXL3, FBXL4, FBXL5, FBXL6, FBXL7, FBXL8, FBXL9P, FBXO10,
FBXO11, FBXO15, FBXO16, FBXO17, FBXO2, FBXO21, FBXO22, FBXO24, FBXO25, FBXO27, FBXO28, FBXO3, FBXO30, FBXO31, FBXO33, FBXO34, FBXO34-AS1, FBXO36, FBXO38, FBXO39, FBXO4, FBXO41, FBXO42, FBXO43, FBXO44,
FBXO45, FBXO46, FBXO47, FBXO48, FBXO5, FBXO6, FBXO7, FBXO8, FBXO9, FBXW11, FBXW2, FBXW5, FBXW7, FBXW8, FBXW9, FCF1, FCGRT, FCHO1, FCHO2, FCHSD1, FCHSD2, FCSK, FDFT1, FDPS, FDX2,
FDXACB1, FDXR, FECH, FEM1A, FEM1B, FEN1, FER, FER1L5, FERMT1, FERMT2, FERRY3, FES, FEZ2, FEZF1, FEZF1-AS1, FGD3, FGD4, FGD5-AS1, FGD6, FGF11, FGF13, FGF13-AS1, FGF14, FGF14-AS2, FGF14-IT1,
FGF2, FGF20, FGF9, FGFBP3, FGFBP3-AS1, FGFR1, FGFR1OP2, FGFR2, FGFR3, FGFR4, FGFRL1, FGGY, FH, FHAD1, FHDC1, FHIP1A, FHIP1A-DT, FHIP1B, FHIP2A, FHIP2B, FHIT, FHL1, FHL1P1, FHL2, FHL3,
FHOD1, FHOD3, FIBCD1, FIBP, FICD, FIG4, FIGN, FIGNL1, FIGNL2-DT, FILIP1L, FIP1L1, FIRRE, FIRRM, FIS1, FITM2, FIZ1, FJX1, FKBP10, FKBP14, FKBP15, FKBP1A, FKBP1B, FKBP2, FKBP3, FKBP4,
FKBP5, FKBP7, FKBP8, FKBP9, FKBP9P1, FKBPL, FKRP, FKTN, FKTN-AS1, FLAD1, FLCN, FLI1, FLII, FLJ16779, FLJ30679, FLJ38576, FLNA, FLNB, FLNC, FLNC-AS1, FLOT1, FLOT2, FLRT3, FLT1, FLT3,
FLT3LG, FLT4, FLVCR1, FLVCR1-DT, FLVCR2, FLYWCH1, FLYWCH2, FMC1, FMC1-LUC7L2, FMN1, FMN2, FMNL2, FMNL3, FMO5, FMR1, FMR1-AS1, FN1, FN3K, FN3KRP, FNBP1, FNBP1L, FNBP4, FNDC11, FNDC3A, FNDC3B,
FNDC4, FNIP1, FNIP2, FNTA, FNTB, FO704657.1, FOCAD, FOCAD-AS1, FOS, FOSB, FOSL1, FOSL2, FOXA3, FOXB1, FOXB2, FOXD1, FOXD3, FOXD3-AS1, FOXI3, FOXJ1, FOXJ3, FOXK1, FOXK2, FOXL1, FOXM1,
FOXN2, FOXN3, FOXN3-AS1, FOXO1, FOXO3, FOXO4, FOXP1, FOXP2, FOXP4, FOXP4-AS1, FOXRED1, FOXRED2, FPGS, FPGT, FPGT-TNNI3K, FPR3, FRA10AC1, FRAS1, FRAT1, FRAT2, FREM1, FREM2, FRG1, FRG1-DT, FRG1HP,
FRMD4A, FRMD4B, FRMD5, FRMD6, FRMD6-AS1, FRMD8, FRMPD2, FRRS1, FRS2, FRS3, FRY, FRYL, FRZB, FSAF1, FSCN1, FSD1, FSD1L, FSIP1, FSIP2, FST, FSTL1, FSTL3, FSTL5, FTCDNL1, FTH1,
FTL, FTO, FTSJ1, FTSJ3, FTX, FUBP1, FUBP3, FUCA1, FUCA2, FUNDC1, FUNDC2, FUOM, FURIN, FUS, FUT4, FUT8, FUT9, FUZ, FXN, FXR1, FXR2, FXYD5, FXYD6, FXYD6-FXYD2, FXYD7,
FYB2, FYCO1, FYN, FYRD1, FYTTD1, FZD2, FZD3, FZD4, FZD4-DT, FZD5, FZD6, FZD7, FZD8, FZD9, FZR1, G0S2, G2E3, G3BP1, G3BP2, G6PC3, G6PD, GAA, GAB1, GAB2, GABARAP,
GABARAPL1, GABARAPL2, GABBR1, GABPA, GABPB1, GABPB2, GABRB1, GABRB3, GABRE, GABRG1, GABRG3, GABRQ, GADD45A, GADD45B, GADD45G, GADD45GIP1, GAK, GAL3ST1, GAL3ST3, GAL3ST4, GALC, GALE, GALK1, GALK2, GALM,
GALNS, GALNT1, GALNT10, GALNT11, GALNT12, GALNT13, GALNT16, GALNT18, GALNT2, GALNT3, GALNT4, GALNT6, GALNT7, GALNT7-DT, GALNTL5, GALT, GAMT, GAN, GANAB, GANC, GAP43, GAPDH, GAPVD1, GAR1, GAR1-DT,
GAREM1, GAREM2, GARIN5A, GARNL3, GARRE1, GARS1, GART, GAS1, GAS1RR, GAS2, GAS2L1, GAS2L3, GAS5, GAS7, GASK1A, GATAD1, GATAD2A, GATAD2B, GATB, GATC, GATD1, GATD1-DT, GATM, GBA1, GBA1LP,
GBA2, GBF1, GBGT1, GBX2, GCA, GCAT, GCC1, GCC2, GCC2-AS1, GCDH, GCFC2, GCH1, GCHFR, GCLC, GCLM, GCN1, GCNT1, GCNT2, GCOM1, GCSH, GDAP1, GDAP2, GDE1, GDF1, GDF11,
GDF15, GDF5, GDF9, GDI1, GDI2, GDNF, GDPD1, GDPD2, GDPD5, GDPGP1, GEM, GEMIN2, GEMIN4, GEMIN5, GEMIN6, GEMIN7, GEMIN8, GEN1, GET1, GET3, GET4, GFER, GFI1B, GFM1, GFM2,
GFOD1, GFOD2, GFOD3P, GFPT1, GFPT2, GFRA1, GFRA2, GFUS, GGA1, GGA2, GGA3, GGACT, GGCT, GGCTP1, GGCX, GGH, GGN, GGNBP2, GGPS1, GGT7, GHDC, GHET1, GHRHR, GID4, GID8,
GIGYF2, GIHCG, GIN1, GINM1, GINS1, GINS2, GINS3, GINS4, GIPC1, GIPC2, GIPR, GIT1, GIT2, GJA1, GJB3, GJB5, GJB7, GJC1, GJC3, GK, GK5, GKAP1, GLA, GLB1, GLB1L,
GLB1L3, GLCCI1, GLCE, GLDC, GLE1, GLG1, GLI1, GLI2, GLI3, GLI4, GLIPR1, GLIPR1L1, GLIPR1L2, GLIPR2, GLIS2-AS1, GLIS3, GLMN, GLMP, GLO1, GLOD4, GLP1R, GLRA3, GLRB, GLRX, GLRX2,
GLRX3, GLRX5, GLS, GLT1D1, GLT8D1, GLT8D2, GLTC1, GLTP, GLUD1, GLUD1P2, GLUD1P3, GLUL, GLYATL1, GLYATL1-AS1, GLYCTK, GLYR1, GMCL1, GMDS, GMDS-DT, GMEB1, GMFB, GMFG, GMIP, GMNN, GMPPA,
GMPPB, GMPS, GNA11, GNA12, GNA13, GNAI1, GNAI2, GNAI3, GNAL, GNAO1, GNAO1-DT, GNAQ, GNAS, GNAS-AS1, GNAT2, GNAZ, GNB1, GNB1-DT, GNB1L, GNB2, GNB4, GNB5, GNE, GNG2, GNG3,
GNG4, GNG7, GNGT2, GNL1, GNL2, GNL3, GNL3L, GNMT, GNPAT, GNPDA1, GNPDA2, GNPNAT1, GNPTAB, GNPTG, GNRHR2, GNS, GOLGA1, GOLGA2, GOLGA3, GOLGA4, GOLGA4-AS1, GOLGA5, GOLGA8A, GOLGA8B, GOLGB1,
GOLIM4, GOLM1, GOLM2, GOLPH3, GOLPH3L, GOLT1A, GOLT1B, GON4L, GON7, GOPC, GORAB, GORAB-AS1, GORASP1, GORASP2, GOSR1, GOSR2, GOT1, GOT1-DT, GOT2, GPA33, GPAA1, GPALPP1, GPAM, GPANK1, GPAT4,
GPATCH2, GPATCH2L, GPATCH3, GPATCH4, GPATCH8, GPBP1, GPBP1L1, GPC1, GPC1-AS1, GPC2, GPC3, GPC4, GPC5, GPCPD1, GPD1, GPD1L, GPD2, GPER1, GPHA2, GPHN, GPHRA, GPHRB, GPI, GPKOW, GPM6A,
GPM6B, GPN1, GPN2, GPN3, GPR107, GPR108, GPR137, GPR137B, GPR137C, GPR139, GPR143, GPR146, GPR155, GPR156, GPR157, GPR158, GPR160, GPR161, GPR162, GPR173, GPR176, GPR176-DT, GPR180, GPR19, GPR199P,
GPR20, GPR3, GPR37L1, GPR39, GPR50, GPR63, GPR85, GPRASP2, GPRASP3, GPRC5B, GPRC5C, GPRIN1, GPRIN2, GPRIN3, GPS1, GPS2, GPSM2, GPSM3, GPT2, GPX1, GPX3, GPX4, GPX7, GPX8, GRAMD1A,
GRAMD1B, GRAMD1C, GRAMD2A, GRAMD2B, GRAMD4, GRB10, GRB2, GRB7, GREB1L, GREB1L-DT, GREM1, GREM2, GRHL1, GRHPR, GRIA1, GRIA3, GRIA4, GRID2, GRID2IP, GRIK4, GRIK5, GRIN2D, GRINA, GRIPAP1, GRK2,
GRK3, GRK3-AS1, GRK4, GRK5, GRK6, GRM2, GRM3, GRM4, GRM7, GRM8, GRN, GRPEL1, GRPEL2, GRSF1, GRTP1, GRWD1, GS1-24F4.2, GSDMA, GSDMB, GSDMD, GSE1, GSEC, GSG1L, GSK3A, GSK3B,
GSK3B-DT, GSKIP, GSN, GSPT1, GSPT2, GSR, GSS, GSTA4, GSTCD, GSTK1, GSTM1, GSTM3, GSTM4, GSTO1, GSTO2, GSTP1, GSTZ1, GSX1, GSX2, GTF2A1, GTF2A1-AS1, GTF2A2, GTF2B, GTF2E1, GTF2E2,
GTF2F1, GTF2F2, GTF2H1, GTF2H2C, GTF2H3, GTF2H4, GTF2H5, GTF2I, GTF2IP12, GTF2IP4, GTF2IRD1, GTF2IRD1P1, GTF2IRD2B, GTF3A, GTF3C1, GTF3C2, GTF3C2-AS2, GTF3C3, GTF3C4, GTF3C5, GTF3C6, GTPBP1, GTPBP2, GTPBP3, GTPBP4,
GTPBP6, GTPBP8, GTSE1-DT, GUCD1, GUCY1A1, GUCY1A2, GUCY1B1, GUF1, GUK1, GULP1, GUSB, GUSBP1, GUSBP11, GUSBP2, GUSBP5, GVQW3, GXYLT1, GXYLT2, GYG1, GYS1, GZF1, GZMM, H1-1, H1-10, H1-2,
H1-3, H1-4, H1-5, H1-6, H1-9P, H2AC10P, H2AC11, H2AC12, H2AC13, H2AC14, H2AC15, H2AC16, H2AC17, H2AC20, H2AC21, H2AC25, H2AC4, H2AC6, H2AC7, H2AC8, H2AJ, H2AX, H2AZ1, H2AZ2, H2AZ2-DT,
H2BC10, H2BC11, H2BC12, H2BC13, H2BC14, H2BC15, H2BC16P, H2BC17, H2BC18, H2BC21, H2BC26, H2BC27P, H2BC4, H2BC5, H2BC6, H2BC7, H2BC8, H2BC9, H3-3A, H3-3B, H3C1, H3C10, H3C11, H3C12, H3C13,
H3C4, H3C6, H3C7, H3C8, H3C9P, H4C1, H4C11, H4C12, H4C13, H4C16, H4C2, H4C4, H4C6, H4C8, H6PD, HAAO, HABP4, HACD1, HACD2, HACD3, HACD4, HACE1, HACL1, HACL2, HADH,
HADHA, HADHB, HAGH, HAGHL, HAGLR, HAP1, HAPLN1, HAPLN4, HAPSTR1, HAPSTR2, HARBI1, HARS1, HARS2, HAS3, HASPIN, HAT1, HAUS1, HAUS2, HAUS3, HAUS4, HAUS5, HAUS5-DT, HAUS6, HAUS7, HAUS8,
HAVCR2, HAX1, HBEGF, HBP1, HBS1L, HCCS, HCCS-DT, HCFC1, HCFC1R1, HCFC2, HCG15, HCG18, HCG25, HCG27, HCN1, HCN3, HCP5, HDAC1, HDAC10, HDAC11, HDAC11-AS1, HDAC2, HDAC3, HDAC4, HDAC4-AS1,
HDAC5, HDAC6, HDAC7, HDAC9, HDDC3, HDGF, HDGFL2, HDGFL3, HDHD2, HDHD3, HDHD5, HDHD5-AS1, HDIP1, HDLBP, HEATR1, HEATR3, HEATR5A, HEATR5A-DT, HEATR6, HEBP1, HEBP2, HECA, HECTD1, HECTD2, HECTD3,
HECTD4, HECW2, HEG1, HEIH, HELB, HELLS, HELQ, HELZ, HELZ2, HEMK1, HEMK2, HENMT1, HERC1, HERC2P2, HERC3, HERC4, HERC5, HERC6, HERPUD1, HERPUD2, HERPUD2-AS1, HES1, HES3, HES4, HES5,
HES6, HESX1, HEXA, HEXA-AS1, HEXB, HEXD, HEXIM1, HEXIM2, HEY1, HEY2, HEYL, HFE, HFM1, HGH1, HGS, HGSNAT, HHAT, HHIP, HHIP-AS1, HHIPL1, HIBADH, HIBCH, HIC1, HIC2, HIF1A,
HIF1A-AS3, HIF1AN, HIF3A, HIGD1A, HIGD2A, HIGD2B, HIKESHI, HILPDA, HILPDA-AS1, HINFP, HINT1, HINT2, HINT3, HIP1, HIP1R, HIPK1, HIPK1-AS1, HIPK2, HIPK3, HIRA, HIRIP3, HIST1H3B, HIST2H2AA3, HIST2H2AA4, HIVEP1,
HIVEP2, HIVEP3, HJURP, HJV, HK1, HK2, HK2-DT, HLA-A, HLA-C, HLA-DMA, HLA-DOA, HLA-DRB1, HLA-E, HLA-L, HLCS, HLCS-AS1, HLTF, HLTF-AS1, HM13, HMBOX1, HMBS, HMCES, HMCN1, HMG20A, HMG20B,
HMGA1, HMGA2, HMGB1, HMGB1P5, HMGB2, HMGB3, HMGB3P22, HMGCL, HMGCLL1, HMGCR, HMGCS1, HMGN1, HMGN2, HMGN3, HMGN4, HMGN5, HMGXB3, HMGXB4, HMMR, HMOX1, HMOX2, HNF4G, HNRNPA0, HNRNPA1, HNRNPA2B1,
HNRNPA3, HNRNPAB, HNRNPC, HNRNPD, HNRNPDL, HNRNPF, HNRNPH1, HNRNPH2, HNRNPH3, HNRNPK, HNRNPKP3, HNRNPL, HNRNPLL, HNRNPM, HNRNPR, HNRNPU, HNRNPUL1, HNRNPUL2, HNRNPUL2-BSCL2, HOGA1, HOMER1, HOMER2, HOMER3, HOMEZ, HOOK1,
HOOK2, HOOK3, HORMAD2, HORMAD2-AS1, HOXD1, HP1BP3, HPAT5, HPCAL1, HPDL, HPF1, HPGD, HPRT1, HPS1, HPS3, HPS4, HPS5, HPS6, HRAS, HRK, HROB, HS1BP3, HS2ST1, HS3ST2, HS3ST3A1, HS3ST3B1,
HS3ST4, HS6ST1, HSBP1, HSCB, HSD11B1-AS1, HSD11B1L, HSD11B2, HSD17B1, HSD17B1-AS1, HSD17B10, HSD17B11, HSD17B12, HSD17B14, HSD17B4, HSD17B6, HSD17B7, HSD17B8, HSD3B7, HSD52, HSDL1, HSDL2, HSF1, HSF2, HSF2BP, HSH2D,
HSP90AA1, HSP90AB1, HSP90B1, HSPA12A, HSPA13, HSPA14, HSPA1A, HSPA1B, HSPA1L, HSPA2, HSPA2-AS1, HSPA4, HSPA4L, HSPA5, HSPA5-DT, HSPA8, HSPA9, HSPB1, HSPB6, HSPB9, HSPBAP1, HSPBP1, HSPD1, HSPE1, HSPE1-MOB4,
HSPG2, HSPH1, HTATIP2, HTATSF1, HTD2, HTR3A, HTR7, HTR7P1, HTRA2, HTRA3, HTT, HTT-AS, HUNK, HUS1, HUWE1, HVCN1, HYAL1, HYAL2, HYAL3, HYCC1, HYCC2, HYDIN, HYI, HYI-AS1, HYKK,
HYMAI, HYOU1, HYPK, IAH1, IARS1, IBA57, IBA57-DT, IBTK, ICA1, ICA1L, ICAM1, ICAM4, ICE1, ICE2, ICMT, ICMT-DT, ID1, ID2, ID2-AS1, ID3, ID4, IDE, IDH1, IDH1-AS1, IDH2,
IDH3A, IDH3B, IDH3G, IDI1, IDNK, IDS, IDUA, IER2, IER3, IER3IP1, IER5, IER5L, IFFO2, IFI16, IFI27L1, IFI27L2, IFI30, IFI35, IFI6, IFIT5, IFITM1, IFITM10, IFITM2, IFITM3, IFNAR1,
IFNAR2, IFNGR1, IFNGR2, IFNLR1, IFRD1, IFRD2, IFT122, IFT140, IFT172, IFT20, IFT22, IFT25, IFT27, IFT38, IFT43, IFT46, IFT52, IFT54, IFT56, IFT57, IFT70A, IFT70B, IFT74, IFT74-AS1, IFT80,
IFT88, IFTAP, IGBP1, IGDCC3, IGDCC4, IGF1R, IGF2BP1, IGF2BP2, IGF2BP3, IGF2R, IGFBP2, IGFBP3, IGFBP4, IGFBP5, IGFBP7, IGFBPL1, IGFL3, IGFL4, IGFLR1, IGHMBP2, IGHV3-32, IGKC, IGLON5, IGLV6-57, IGSF1,
IGSF11, IGSF22, IGSF3, IGSF8, IGSF9, IGSF9B, IK, IKBIP, IKBKB, IKBKB-DT, IKBKG, IKZF2, IKZF3, IKZF4, IKZF5, IL10RA, IL10RB, IL11, IL11RA, IL12A, IL12B, IL13RA1, IL17D, IL17RA, IL17RB,
IL17RD, IL18, IL18R1, IL1R1, IL1RAP, IL20RA, IL23A, IL4I1, IL4R, IL5, IL5RA, IL6ST, IL6ST-DT, ILDR1, ILDR2, ILF2, ILF3, ILF3-DT, ILK, ILKAP, ILRUN, ILRUN-AS1, IMMP1L, IMMP2L, IMMT,
IMP3, IMP4, IMPA1, IMPA2, IMPACT, IMPDH1, IMPDH2, INA, INAFM1, INAVA, INCA1, INCENP, INF2, ING1, ING2, ING2-DT, ING3, ING4, ING5, INHA, INHBA, INIP, INKA1, INKA2, INKA2-AS1,
INO80, INO80B, INO80B-WBP1, INO80C, INO80D, INO80E, INPP4A, INPP5A, INPP5B, INPP5E, INPP5F, INPP5J, INPP5K, INPPL1, INSIG1, INSIG1-DT, INSIG2, INSM1, INSR, INTS1, INTS10, INTS11, INTS12, INTS13, INTS14,
INTS15, INTS2, INTS3, INTS4, INTS5, INTS6, INTS6-AS1, INTS6L, INTS6L-AS1, INTS7, INTS8, INTS9, INTU, INVS, IP6K1, IP6K2, IPMK, IPO11, IPO13, IPO4, IPO5, IPO7, IPO8, IPO9, IPO9-AS1,
IPPK, IQCB1, IQCC, IQCE, IQCH, IQCH-AS1, IQCK, IQGAP1, IQGAP2, IQSEC1, IQSEC3P3, IQUB, IRAK1, IRAK1BP1, IRAK2, IRAK4, IREB2, IRF1, IRF2, IRF2-DT, IRF2BP1, IRF2BP2, IRF2BPL, IRF3, IRF6,
IRF7, IRF8, IRF9, IRGQ, IRS1, IRS2, IRX1, IRX2, IRX3, ISCA1, ISCA2, ISCU, ISG15, ISG20, ISG20L2, ISL1, ISL1-DT, ISL2, ISLR2, ISLR2-AS1, ISM1, ISOC1, ISOC2, IST1, ISY1
